microRNA set: triglyceride catabolic process (GO:0019433)
Species: Mus musculus
Database: miEAA, GO Annotations indirect mature

microRNAs (50):
mmu-miR-1938 mmu-miR-706 mmu-miR-10b-5p mmu-miR-295-3p mmu-miR-467b-5p mmu-miR-599 mmu-miR-124-3p mmu-miR-26a-5p mmu-miR-712-5p mmu-miR-5135 mmu-miR-5125 mmu-miR-298-5p mmu-miR-1946a mmu-miR-207 mmu-miR-302d-3p mmu-miR-29a-3p mmu-miR-343 mmu-miR-294-3p mmu-miR-466c-3p mmu-miR-105 mmu-miR-466p-3p mmu-miR-1894-5p mmu-miR-1195 mmu-miR-3089-5p mmu-miR-1970
mmu-miR-139-5p mmu-miR-1199-5p mmu-miR-122-5p mmu-miR-10a-5p mmu-miR-453 mmu-miR-546 mmu-miR-665-3p mmu-miR-3066-5p mmu-miR-466l-3p mmu-miR-339-5p mmu-miR-129-5p mmu-miR-709 mmu-miR-759 mmu-miR-302a-3p mmu-miR-302b-3p mmu-miR-376c-3p mmu-miR-1896 mmu-miR-804 mmu-miR-466b-3p mmu-miR-291a-3p mmu-miR-876-5p mmu-miR-3110-5p mmu-miR-3079-5p mmu-miR-3082-5p mmu-miR-501-3p
